Disease: Familial schizencephaly
Species: Homo sapiens
Database: DisGeNET, curated associations
UMLS: C2931870
Class: Disease or Syndrome

Associated genes (4):
- EMX2 (empty spiracles homeobox 2): score 0.32; CTD; 0 papers
- COL4A1 (collagen type IV alpha 1 chain): score 0.30; ORPHANET; 1 papers
- SHH (sonic hedgehog signaling molecule): score 0.30; CTD; 0 papers
- SIX3 (SIX homeobox 3): score 0.30; CTD; 0 papers
